GALT
Homo sapiens, miEAA, NPInter mature

microRNAs (34):
- hsa-miR-126-3p
- hsa-miR-1267
- hsa-miR-128-3p
- hsa-miR-154-3p
- hsa-miR-155-3p
- hsa-miR-15b-5p
- hsa-miR-16-1-3p
- hsa-miR-186-3p
- hsa-miR-195-3p
- hsa-miR-1972
- hsa-miR-216a-3p
- hsa-miR-27a-3p
- hsa-miR-27b-3p
- hsa-miR-3129-5p
- hsa-miR-328-3p
- hsa-miR-346
- hsa-miR-3681-3p
- hsa-miR-378a-5p
- hsa-miR-378b
- hsa-miR-378c
- hsa-miR-378d
- hsa-miR-378e
- hsa-miR-378f
- hsa-miR-378h
- hsa-miR-378i
- hsa-miR-409-5p
- hsa-miR-422a
- hsa-miR-424-5p
- hsa-miR-4328
- hsa-miR-455-3p
- hsa-miR-497-3p
- hsa-miR-569
- hsa-miR-653-5p
- hsa-miR-665
